# SMS

Organism: Homo sapiens
Source: miEAA, miRTarBase mature

microRNAs (47):
hsa-miR-302f hsa-miR-4257 hsa-miR-149-3p hsa-miR-373-5p hsa-miR-30b-3p hsa-miR-6779-5p hsa-miR-6086 hsa-miR-371a-5p hsa-miR-3613-3p hsa-miR-3192-5p hsa-miR-6883-5p hsa-miR-3689c hsa-miR-6499-3p hsa-miR-6780a-5p hsa-miR-1827 hsa-miR-508-3p hsa-miR-5186 hsa-miR-6799-5p hsa-miR-7106-5p hsa-miR-1273h-5p hsa-miR-377-5p hsa-miR-3612 hsa-miR-4728-5p hsa-miR-490-3p hsa-miR-324-3p
hsa-miR-149-5p hsa-miR-3689b-3p hsa-miR-650 hsa-miR-3689a-3p hsa-miR-371b-5p hsa-miR-626 hsa-miR-4468 hsa-miR-1910-3p hsa-miR-616-5p hsa-miR-4282 hsa-miR-6785-5p hsa-miR-26b-5p hsa-miR-219b-3p hsa-miR-6876-3p hsa-miR-455-3p hsa-miR-7851-3p hsa-miR-7-1-3p hsa-miR-4756-3p hsa-miR-372-5p hsa-miR-2467-3p hsa-miR-6516-5p hsa-miR-6511a-5p
